Organism: Homo sapiens
Source: Harmonizome dataset GeneSigDB Published Gene Signatures
Set type: PubMedID
Association: gene-PubMedID associations by PubMedID of publication reporting gene signature
Measurement: association by data aggregation

Genes (105):
ACTG2, ADIRF, ADRA2A, ADSL, AK2, ALDH3A2, APOBEC3B, ARG2, ARHGAP1, ARHGEF7, AUH, AURKB, BCKDHA, BHLHE40, BIRC3, BTN2A2, BUB1, C1QTNF1, CD83, CDC20, CDC25B, CDC6, CDC7, CEACAM5, CENPF,
CFLAR, COL9A3, COPZ2, CTAG1B, CXCL10, CXCR4, E2F3, EPHB3, FABP7, FAS, FBXL2, FEN1, FLNB, FOXM1, GART, GATA3, GBP1, GLT8D1, GLUD1, GSTM3, HDAC2, HELLS, HMGB2, HMOX1, IFNGR1,
IFT46, IL32, INPP5D, IRS1, ITGB5, KAT6A, KIAA0232, KIF23, LMNB1, LOXL1, LRBA, LRRC17, LYZ, MAD2L1, MCM2, MCM3, MCM6, MELK, MPP7, MTHFD2, MYBL2, NFIX, NHSL3, NME3, OAS1,
ORC2, PAICS, PCNA, PLK4, PNOC, PTPRC, RAB31, RAD50, RETREG3, RFC4, RUNX1, SAP30, SFRP4, SHMT2, SHROOM3, SOCS1, SOD2, SRPK1, TCF3, TGFB3, TIMP2, TIMP3, TOM1L2, TOP2A, TRIQK,
TUBB, UCK2, ZBTB4, ZFP36L2, ZMYND11

Gene list: 12917485-Table7
Study: PMID:12917485
Link: http://genesigdb.org/genesigdb/signaturedetail.jsp?signatureId=12917485-Table7
